Gene group: Transmembrane carrier proteins (SLC)
Species: Drosophila melanogaster
Database: FlyBase gene groups
Identifier: FBgg0000686
Parent terms: subgroup of Transmembrane transporters (TMT)
Child terms with annotated genes: Slc33 acetyl-coa transporters (SLC33) (1); Slc6 family of sodium/chloride-dependent neurotransmitter transporters (SLC6) (22); Slc58 family of magt-like magnesium transporters (SLC58) (1); Slc26 family of anion exchangers (SLC26) (9); Slc50 family of sugar transporters (SLC50) (2); Slc37 family of phosphosugar/phosphate exchangers (SLC37) (1); Slc66 family of lysosomal amino acid transporters (SLC66) (4); Slc31 family of copper transporters (SLC31) (3); Slc23 family of ascorbic acid transporters (SLC23) (1); Slc21 family of organic anion transporting polypeptides (OATP) (8); Slc45 family of sucrose transporters (SLC45) (2); Slc24 family of potassium-dependent sodium/calcium exchangers (SLC24) (5); Slc15 family of peptide transporters (SLC15) (3); Slc11 family of proton-coupled metal ion transporters (SLC11) (1); Slc38 family of sodium-coupled neutral amino acid transporters (SLC38) (2); Slc9 family of sodium/proton exchangers (SLC9) (5); Slc52 family of riboflavin transporters (SLC52) (1); Slc13 family of dicarboxylate/citrate transporters (SLC13) (4); Slc10 family of sodium-bile acid co-transporters (SLC10) (2); Slc55 family of mitochondrial cation/proton exchangers (SLC55) (2); Slc22 family of organic ions transporters (SLC22) (41); Slc53 family of phosphate carriers (SLC53) (4); Slc1 family of glutamate and neutral amino acid transporters (SLC1) (2); Slc2 family of hexose sugar transporters (SLC2) (31); Slc49 family of flvcr-related transporters (SLC49) (1); Slc28 family of concentrative nucleoside co-transporters (SLC28) (2); Slc19 family of vitamin transporters (SLC19) (3); Slc20 family of sodium/phosphate co-transporters (SLC20) (1); Slc54 family of mitochondrial pyruvate carriers (SLC54) (4); Slc30 family of zinc transporters (SLC30) (7); Slc46 folate transporter-like family (SLC46) (8); Slc25 family of mitochondrial and peroxisomal transporters (SLC25-MP) (49); Slc65 family of npc-type cholesterol transporters (SLC65) (2); Slc5 family of sodium-dependent solute transporters (SLC5) (15); Slc41 family of magnesium ion transporters (SLC41) (1); Slc42 family ammonium transporters (SLC42) (2); Slc18 family of vesicular neurotransmitter transporters (SLC18) (3); Slc12 family of cation-coupled chloride transporters (SLC12) (5); Slc63 family of sphingosine phosphate transporters (SLC63) (2); Slc16 family of monocarboxylate transporters (SLC16) (16); Slc64 family of golgi ca2+/h+ exchangers (SLC64) (1); Slc39 family of zinc ion transporters (SLC39) (10); Slc32 family of vesicular gaba transporters (SLC32) (2); Slc35 family of nucleotide sugar transporters (SLC35) (15); Slc29 family of equilibrative nucleoside transporters (SLC29) (3); Slc17 family of organic anion transporters (SLC17) (27); Slc36 family of proton-coupled amino acid transporters (SLC36) (11); Clc endolysosomal chloride/proton antiporters (CLC-EX) (2); Slc4 family of bicarbonate transporters (SLC4) (2); Slc56 family of sideroflexins (SLC56) (2); Slc57 family of nipa-like magnesium transporters (SLC57) (1); Slc44 choline transporter-like family (SLC44) (2); Slc7 family of amino acid transporters (SLC7) (11); Slc3 family of heteromeric amino acid transporters ancillary subunits (SLC3) (11); Atypical solute carriers (ASLC) (18); Slc27 family of fatty acid transporters (SLC27) (3); Slc8 family of sodium/calcium exchangers (SLC8) (6)

Slc33 acetyl-coa transporters (SLC33) (1):
CG9706

Slc6 family of sodium/chloride-dependent neurotransmitter transporters (SLC6) (22):
bdg, blot, CG10804, CG13793, CG13794, CG13795, CG13796, CG15279, CG1698, CG31904, CG33296, CG43066, CG4476, CG8850, DAT, Gat, GlyT, ine, List, NAAT1, Ntl, SerT

Slc58 family of magt-like magnesium transporters (SLC58) (1):
Ostgamma

Slc26 family of anion exchangers (SLC26) (9):
CG7912, Esp, CG9717, Prestin, CG9702, CG5404, CG5002, CG6928, CG6125

Slc50 family of sugar transporters (SLC50) (2):
CG7272, slv

Slc37 family of phosphosugar/phosphate exchangers (SLC37) (1):
- MFS16 (Major Facilitator Superfamily Transporter 16)

Slc66 family of lysosomal amino acid transporters (SLC66) (4):
- CG1265 (uncharacterized protein)
- CG3792 (uncharacterized protein)
- CG13784 (uncharacterized protein)
- Ctns (Cystinosin)

Slc31 family of copper transporters (SLC31) (3):
- Ctr1A (Copper transporter 1A)
- Ctr1B (Copper transporter 1B)
- Ctr1C (Copper transporter 1C)

Slc23 family of ascorbic acid transporters (SLC23) (1):
- CG6293 (uncharacterized protein)

Slc21 family of organic anion transporting polypeptides (OATP) (8):
- Oatp58Da (Organic anion transporting polypeptide 58Da)
- Oatp26F (Organic anion transporting polypeptide 26F)
- Oatp33Eb (Organic anion transporting polypeptide 33Eb)
- Oatp58Dc (Organic anion transporting polypeptide 58Dc)
- Oatp58Db (Organic anion transporting polypeptide 58Db)
- Oatp30B (Organic anion transporting polypeptide 30B)
- Oatp74D (Organic anion transporting polypeptide 74D)
- Oatp33Ea (Organic anion transporting polypeptide 33Ea)

Slc45 family of sucrose transporters (SLC45) (2):
- lovit (loss of visual transmission)
- Slc45-1 (Solute carrier family 45 member 1)

Slc24 family of potassium-dependent sodium/calcium exchangers (SLC24) (5):
CG1090 CG12061 CG17167 Nckx30C zyd

Slc15 family of peptide transporters (SLC15) (3):
- CG2930 (uncharacterized protein)
- CG9444 (uncharacterized protein)
- yin (yin)

Slc11 family of proton-coupled metal ion transporters (SLC11) (1):
Mvl

Slc38 family of sodium-coupled neutral amino acid transporters (SLC38) (2):
CG13743 CG30394

Slc9 family of sodium/proton exchangers (SLC9) (5):
Nha1, Nha2, Nhe1, Nhe2, Nhe3

Slc52 family of riboflavin transporters (SLC52) (1):
- Rift (Riboflavin transporter)

Slc13 family of dicarboxylate/citrate transporters (SLC13) (4):
Indy Indy-2 CG33934 CG7309

Slc10 family of sodium-bile acid co-transporters (SLC10) (2):
- CG9903 (uncharacterized protein)
- CG11655 (uncharacterized protein)

Slc55 family of mitochondrial cation/proton exchangers (SLC55) (2):
CG5989, Letm1

Slc22 family of organic ions transporters (SLC22) (41):
CG16727, CG31272, CG6356, Balat, CG31106, CG33233, CG14857, Orct, CG7342, CG14856, CG10486, SLC22A, Orct2, CG4324, CG15221, CG14691, CG8654, CG4459, CG6126, CG7333, CG12783, CG6006, CG17752, CG14855, CG3690,
CarT, CG6231, CG31103, CG4630, CG7458, CG44098, CG17751, CG5592, CG33234, CG8925, CG42269, CG3168, CG7084, CG4462, CG4465, rtet

Slc53 family of phosphate carriers (SLC53) (4):
- PXo (P[[i]]-sensitive XPR1 orthologue)
- CG2901 (uncharacterized protein)
- CG10481 (uncharacterized protein)
- CG7536 (uncharacterized protein)

Slc1 family of glutamate and neutral amino acid transporters (SLC1) (2):
Eaat1, Eaat2

Slc2 family of hexose sugar transporters (SLC2) (31):
- CG1208 (uncharacterized protein)
- sut4 (sugar transporter 4)
- CG15406 (uncharacterized protein)
- Tret1-1 (Trehalose transporter 1-1)
- CG32053 (uncharacterized protein)
- sut2 (sugar transporter 2)
- Srg2 (Sting-regulated gene 2)
- CG17930 (uncharacterized protein)
- Tret1-2 (Trehalose transporter 1-2)
- CG4607 (uncharacterized protein)
- Glut3 (Glucose transporter type 3)
- CG8249 (uncharacterized protein)
- CG1213 (uncharacterized protein)
- sut1 (sugar transporter 1)
- CG14606 (uncharacterized protein)
- CG7882 (uncharacterized protein)
- pippin (pippin)
- CG14605 (uncharacterized protein)
- CG33282 (uncharacterized protein)
- CG17929 (uncharacterized protein)
- CG6901 (uncharacterized protein)
- nebu (nebulosa)
- CG6484 (uncharacterized protein)
- CG15408 (uncharacterized protein)
- CG32054 (uncharacterized protein)
- sut3 (sugar transporter 3)
- CG3285 (uncharacterized protein)
- CG33281 (uncharacterized protein)
- Glut1 (Glucose transporter 1)
- CG8837 (uncharacterized protein)
- CG31100 (uncharacterized protein)

Slc49 family of flvcr-related transporters (SLC49) (1):
HisT

Slc28 family of concentrative nucleoside co-transporters (SLC28) (2):
CNT2, CNT1

Slc19 family of vitamin transporters (SLC19) (3):
- CG6574 (uncharacterized protein)
- CG14694 (uncharacterized protein)
- CG17036 (uncharacterized protein)

Slc20 family of sodium/phosphate co-transporters (SLC20) (1):
NaPi-III

Slc54 family of mitochondrial pyruvate carriers (SLC54) (4):
CG32832 CG9396 CG9399 Mpc1

Slc30 family of zinc transporters (SLC30) (7):
ZnT35C, ZnT49B, ZnT41F, ZnT33D, ZnT77C, ZnT86D, ZnT63C

Slc46 folate transporter-like family (SLC46) (8):
CG8008, CG42514, CG8046, CG30344, CG30345, CG15553, CG15890, CG31321

Slc25 family of mitochondrial and peroxisomal transporters (SLC25-MP) (49):
- CG4995 (uncharacterized protein)
- CG16736 (uncharacterized protein)
- GC2 (Glutamate Carrier 2)
- CG18327 (uncharacterized protein)
- CG5805 (uncharacterized protein)
- Slc25A46a (Solute carrier family 25 member 46a)
- CG7943 (uncharacterized protein)
- aralar1 (aralar1)
- Rim2 (Replication in mitochondria 2)
- CG1907 (uncharacterized protein)
- CG6893 (uncharacterized protein)
- Shawn (shawn)
- CG9582 (uncharacterized protein)
- Dic1 (Dicarboxylate carrier 1)
- mfrn (mitoferrin)
- CG8026 (uncharacterized protein)
- Tpc2 (Thiamine pyrophosphate carrier protein 2)
- Ucp4A (Uncoupling protein 4A)
- CG10920 (uncharacterized protein)
- CG7514 (uncharacterized protein)
- SCaMC (Short Calcium-binding Mitochondrial Carrier)
- sesB (stress-sensitive B)
- Mpcp1 (Mitochondrial phosphate carrier protein 1)
- MME1 (Mitochondrial Magnesium Exporter 1)
- Dic3 (Dicarboxylate carrier 3)
- Ucp4C (Uncoupling protein 4C)
- CG4743 (uncharacterized protein)
- Slc25A46b (Solute carrier family 25 member 46b)
- colt (congested-like trachea)
- GC1 (Glutamate Carrier 1)
- Tyler (tyler)
- CG5646 (uncharacterized protein)
- Bmcp (bmcp)
- CG5254 (uncharacterized protein)
- sea (scheggia)
- Dic4 (Dicarboxylate carrier 4)
- DPCoAC (Dephosphocoenzyme A carrier)
- CG18418 (uncharacterized protein)
- Mtch (Mitochondrial carrier homolog 1)
- CG18324 (uncharacterized protein)
- Dic2 (Dicarboxylate carrier 2)
- Ant2 (Adenine nucleotide translocase 2)
- CG2616 (uncharacterized protein)
- Mpcp2 (Mitochondrial phosphate carrier protein 2)
- Tpc1 (Thiamine pyrophosphate carrier protein 1)
- CG8323 (uncharacterized protein)
- Ucp4B (Uncoupling protein 4B)
- CG1628 (uncharacterized protein)
- PMP34 (Peroxisomal Membrane Protein 34)

Slc65 family of npc-type cholesterol transporters (SLC65) (2):
- Npc1a (Niemann-Pick type C-1a)
- Npc1b (Niemann-Pick type C-1b)

Slc5 family of sodium-dependent solute transporters (SLC5) (15):
ChT, CG5687, CG33124, CG10444, bumpel, CG32669, salt, CG31262, SLC5A11, Smvt, rumpel, CG2187, CG7720, kumpel, CG31668

Slc41 family of magnesium ion transporters (SLC41) (1):
- CG33181 (uncharacterized protein)

Slc42 family ammonium transporters (SLC42) (2):
- Rh50 (Rh50)
- Amt (Ammonium transporter)

Slc18 family of vesicular neurotransmitter transporters (SLC18) (3):
- VAChT (Vesicular acetylcholine transporter)
- Vmat (Vesicular monoamine transporter)
- prt (portabella)

Slc12 family of cation-coupled chloride transporters (SLC12) (5):
- NKCC (sodium potassium chloride cotransporter)
- Ncc69 (sodium chloride cotransporter 69)
- kcc (kazachoc)
- CG12773 (uncharacterized protein)
- CG10413 (uncharacterized protein)

Slc63 family of sphingosine phosphate transporters (SLC63) (2):
spin, CG14439

Slc16 family of monocarboxylate transporters (SLC16) (16):
- CG8468 (uncharacterized protein)
- CG14195 (uncharacterized protein)
- Mct1 (Monocarboxylate transporter 1)
- hrm (hermes)
- CG8034 (uncharacterized protein)
- CG8051 (uncharacterized protein)
- kar (karmoisin)
- Targ (Tarag)
- chk (chaski)
- CG10019 (uncharacterized protein)
- CG14196 (uncharacterized protein)
- Sln (Silnoon)
- CG8028 (uncharacterized protein)
- CG13907 (uncharacterized protein)
- CG8389 (uncharacterized protein)
- out (outsiders)

Slc64 family of golgi ca2+/h+ exchangers (SLC64) (1):
- CG42542 (uncharacterized protein)

Slc39 family of zinc ion transporters (SLC39) (10):
- Catsup (Catecholamines up)
- foi (fear-of-intimacy)
- Zip102B (Zinc/iron regulated transporter-related protein 102B)
- Zip42C.1 (Zinc/iron regulated transporter-related protein 42C.1)
- Zip42C.2 (Zinc/iron regulated transporter-related protein 42C.2)
- Zip48C (Zinc/iron regulated transporter-related protein 48C)
- Zip71B (Zinc/iron regulated transporter-related protein 71B)
- Zip88E (Zinc/iron regulated transporter-related protein 88E)
- Zip89B (Zinc/iron regulated transporter-related protein 89B)
- Zip99C (Zinc/iron regulated transporter-related protein 99C)

Slc32 family of vesicular gaba transporters (SLC32) (2):
mah, VGAT

Slc35 family of nucleotide sugar transporters (SLC35) (15):
CG14511, CG14621, CG14971, CG42322, CG5281, CG8195, Efr, frc, meigo, nac, Papst2, senju, sll, Tango9, Ugalt

Slc29 family of equilibrative nucleoside transporters (SLC29) (3):
Ent3, Ent1, Ent2

Slc17 family of organic anion transporters (SLC17) (27):
- CG18788 (uncharacterized protein)
- VGlut (Vesicular glutamate transporter)
- CG3649 (uncharacterized protein)
- Picot (picot)
- MFS15 (Major Facilitator Superfamily Transporter 15)
- MFS3 (Major Facilitator Superfamily Transporter 3)
- MFS10 (Major Facilitator Superfamily Transporter 10)
- CG7091 (uncharacterized protein)
- MFS18 (Major Facilitator Superfamily Transporter 18)
- CG30265 (uncharacterized protein)
- MFS1 (Major Facilitator Superfamily Transporter 1)
- MFS9 (Major Facilitator Superfamily Transporter 9)
- CG9864 (uncharacterized protein)
- CG15096 (uncharacterized protein)
- CG9825 (uncharacterized protein)
- dmGlut (Dietary and metabolic glutamate transporter)
- CG9826 (uncharacterized protein)
- CG7881 (uncharacterized protein)
- CG6978 (uncharacterized protein)
- CG12490 (uncharacterized protein)
- MFS12 (Major Facilitator Superfamily Transporter 12)
- CG2003 (uncharacterized protein)
- CG3036 (uncharacterized protein)
- MFS17 (Major Facilitator Superfamily Transporter 17)
- MFS14 (Major Facilitator Superfamily Transporter 14)
- NaPi-T (Na[+]-dependent inorganic phosphate cotransporter)
- CG9254 (uncharacterized protein)

Slc36 family of proton-coupled amino acid transporters (SLC36) (11):
- acs (arcus)
- CG13384 (uncharacterized protein)
- CG16700 (uncharacterized protein)
- CG32079 (uncharacterized protein)
- CG32081 (uncharacterized protein)
- CG43693 (uncharacterized protein)
- CG4991 (uncharacterized protein)
- CG7888 (uncharacterized protein)
- CG8785 (uncharacterized protein)
- path (pathetic)
- polyph (polyphemus)

Clc endolysosomal chloride/proton antiporters (CLC-EX) (2):
ClC-c, ClC-b

Slc4 family of bicarbonate transporters (SLC4) (2):
Ndae1, Ae2

Slc56 family of sideroflexins (SLC56) (2):
Sfxn1-3, Sfxn2

Slc57 family of nipa-like magnesium transporters (SLC57) (1):
- spict (spichthyin)

Slc44 choline transporter-like family (SLC44) (2):
- Ctl1 (Choline transporter-like 1)
- Ctl2 (Choline transporter-like 2)

Slc7 family of amino acid transporters (SLC7) (11):
- JhI-21 (Juvenile hormone Inducible-21)
- gb (genderblind)
- CG7255 (uncharacterized protein)
- CG5535 (uncharacterized protein)
- slif (slimfast)
- CG12531 (uncharacterized protein)
- CG13248 (uncharacterized protein)
- mnd (minidiscs)
- sbm (sobremesa)
- tadr (torn and diminished rhabdomeres)
- CG1607 (uncharacterized protein)

Slc3 family of heteromeric amino acid transporters ancillary subunits (SLC3) (11):
- CD98hc (CD98 heavy chain)
- Mal-A1 (Maltase A1)
- Mal-A2 (Maltase A2)
- Mal-A3 (Maltase A3)
- Mal-A4 (Maltase A4)
- Mal-A5 (Maltase A5)
- Mal-A6 (Maltase A6)
- Mal-A7 (Maltase A7)
- Mal-A8 (Maltase A8)
- Mal-B1 (Maltase B1)
- Mal-B2 (Maltase B2)

Atypical solute carriers (ASLC) (18):
- CG11537 (uncharacterized protein)
- CG12194 (uncharacterized protein)
- CG14160 (uncharacterized protein)
- CG15706 (uncharacterized protein)
- CG17637 (uncharacterized protein)
- CG18281 (uncharacterized protein)
- CG18549 (uncharacterized protein)
- CG2121 (uncharacterized protein)
- CG31663 (uncharacterized protein)
- CG42826 (uncharacterized protein)
- CG4928 (uncharacterized protein)
- CG5078 (uncharacterized protein)
- Cln3 (Cln3)
- Cln7 (Cln7)
- jef (jet fuel)
- mrva (minerva)
- SP1173 (SP1173)
- Sugb (Sugar baby)

Slc27 family of fatty acid transporters (SLC27) (3):
- Fatp1 (Fatty acid transport protein 1)
- Fatp2 (Fatty acid transport protein 2)
- Fatp3 (Fatty acid transport protein 3)

Slc8 family of sodium/calcium exchangers (SLC8) (6):
- CG14743 (uncharacterized protein)
- CG13223 (uncharacterized protein)
- Calx (Na/Ca-exchange protein)
- CG14744 (uncharacterized protein)
- CG12376 (uncharacterized protein)
- CG5348 (uncharacterized protein)
